Natural killer T (NKT) cells, Esophagus
Homo sapiens, singleCellBase

Papers: Immune suppressive landscape in the Human esophageal squamous cell carcinoma microenvironment
Tissue: Esophagus

Markers, PMID 33293583 (3):
CCR8, IL1R2, TNFSR1B
